GO term: sodium ion transport
Species: Caenorhabditis elegans
Database: Gene Ontology annotations
Description: The directed movement of sodium ions (Na+) into, out of or within a cell, or between cells, by means of some agent such as a transporter or pore.
Identifier: GO:0006814
Synonyms: sodium transport
Parent terms: is a metal ion transport
Child terms with annotated genes: sodium ion transmembrane transport (83)
Aspect: biological process
Evidence codes: IBA biological aspect of ancestor; IDA direct assay; IEA electronic annotation; IMP mutant phenotype; ISS sequence or structural similarity; NAS non-traceable author statement; TAS traceable author statement

Genes annotated directly (6):
- nhx-9 (putative Na(+)/H(+) antiporter nhx-9): involved in, NAS PMID:8382340; IEA
- flr-1 (amiloride-sensitive sodium channel family protein): involved in, TAS PMID:9751741; IEA
- eat-6 (Sodium/potassium-transporting ATPase subunit alpha): involved in, IMP PMID:9704004; ISS PMID:8613772
- slc-5A12 (Sodium-dependent multivitamin transporter): involved in, IBA
- exp-1 (Gamma-aminobutyric acid receptor exp-1): involved in, IDA PMID:14555952
- acd-1 (DEgenerin Like): involved in, IDA PMID:18701922; IEA

Genes annotated directly: involved in, IEA (38):
acd-2, acd-3, acd-4, acd-5, asic-1, asic-2, deg-1, degl-1, degl-2, degt-1, del-1, del-10, del-3, del-4, del-5, del-6, del-7, del-8, del-9, delm-1, delm-2, egas-1, egas-2, egas-3, egas-4,
mec-10, mec-4, nhx-1, nhx-2, nhx-3, nhx-5, nhx-6, nkb-1, nkb-2, nkb-3, pbo-4, unc-105, unc-8

Further genes annotated to more specific terms (41):
abts-1, B0303.11, C09E8.1, catp-1, catp-2, catp-3, catp-4, dat-1, F56F4.3, M02D8.3, mod-5, ncx-10, ncx-2, ncx-3, ncx-4, ncx-5, ncx-6, ncx-7, ncx-8, ncx-9, nkcc-1, pitr-1, pitr-2, pitr-3, pitr-4,
pitr-5, pitr-6, snf-1, snf-10, snf-11, snf-12, snf-2, snf-3, snf-5, snf-6, snf-7, snf-9, tmc-1, unc-77, unc-80, ZK563.2
